saccharopine dehydrogenase (NAD+, L-glutamate-forming) activity
Bos taurus, Gene Ontology annotations

Catalysis of the reaction: L-saccharopine + H2O + NAD+ = L-glutamate + allysine + H+ + NADH.

Identifier: GO:0047131
Parent terms: is a saccharopine dehydrogenase activity
Aspect: molecular function
Evidence codes: IEA electronic annotation; ISS sequence or structural similarity

Genes annotated directly (1):
- AASS (aminoadipate-semialdehyde synthase): enables, IEA; ISS
